Somatostatin receptor type 2 (SSTR2)
Therapeutic Target Database, successful target

Gene: SSTR2
Synonyms: Sst(2); Somatostatin receptor 2; SS2R; SS2-R; SS-2-R; SRIF-1
Class: GPCR rhodopsin
Function: Receptor for somatostatin-14 and -28. This receptor is coupled via pertussis toxin sensitive G proteins to inhibition of adenylyl cyclase. In addition it stimulates phosphotyrosine phosphatase and PLC via pertussis toxin insensitive as well as sensitive G proteins. Inhibits calcium entry by suppressing voltage-dependent calcium channels. Acts as the functionally dominant somatostatin receptor in pancreatic alpha- and beta-cells where it mediates the inhibitory effect of somatostatin-14 on hormone secretion. Inhibits cell growth through enhancement of MAPK1 and MAPK2 phosphorylation and subsequent up-regulation of CDKN1B. Stimulates neuronal migration and axon outgrowth and may participate in neuron development and maturation during brain development. Mediates negative regulation of insulin receptor signaling through PTPN6. Inactivates SSTR3 receptor function following heterodimerization.

Drugs by highest clinical status
Approved: Octreotide (binder); Lanreotide acetate (modulator); Ga-68-DOTATOC; Copper dotatate Cu-64; Pasireotide (inhibitor)
Phase 3: Paltusotine; ODT-8 (inhibitor)
Phase 2: TBR-760
Phase 1/2: Re-188-P-2045 (modulator); PEN-221 (modulator)
Terminated: FR-121196 (modulator)
Investigative: Ala7-SRIF-14-amide (inhibitor); L-779,976 (agonist); L-054852 (agonist); L-054,522 (agonist); 98mTc-CIM-ANT (antagonist); Des-AA1,2,4,5,11,12,13-[D-Trp8]SRIF (inhibitor); H-c[Cys-Phe-DTrp-Lys-Thr-Cys]-OH (inhibitor); D-Phe-c[Cys-Tyr-D-Trp-Lys-Val-Cys]-Asp-NH2 (inhibitor); Pyz6-D-Trp8-SRIF (inhibitor); Ala11-SRIF-14-amide (inhibitor); Pyz11-D-Trp8-SRIF (inhibitor); H-D-Phe-Cys-Tyr-D-Trp-Lys-Val-Cys-Thr-NH2 (inhibitor); Des-AA1,2,4,5,6,12,13-[D-Trp8]SRIF (inhibitor); Ala6-SRIF-14-amide (inhibitor); H-D-Phe-c[Cys-Ala-D-Trp-Lys-Thr-Cys]-Thr-NH2 (inhibitor); H-DPhe-c[Cys-Phe-DTrp-Lys-Thr-Cys]-Thr-NH2 (inhibitor); Des-AA1,2,5-[D-Trp8,Tyr11]SRIF (inhibitor); Des-AA1,2,5,12,13-[D-Trp8]SRIF (inhibitor); SRIF-28 (inhibitor); 99mTc-MIP-1407 (modulator); Des-AA1,2,4,12,13-[D-Trp8]SRIF (inhibitor); Cytotoxin Peptide Conjugate (inhibitor); Des-AA1,2,4,13-[D-Trp8]SRIF (inhibitor); Des-AA5-[D-Trp8]SRIF (inhibitor); Des-AA1,2,4,5-[D-Trp8]SRIF (inhibitor); CGP 23996 (agonist); SRIF-14 (agonist); Des-AA1,2,4,5,13-[D-Trp8]-SRIF (inhibitor); SOMATOSTATIN (inhibitor)
